# hemochromatosis type 1

Organism: Rattus norvegicus
Source: Rat Genome Database disease ontology annotations
Evidence codes: ISO sequence orthology; ISS sequence or structural similarity

A hemochromatosis that has material basis in homozygous or compound heterozygous mutation in the HFE gene on chromosome 6p22.

Genes annotated directly (4):
- Bmp2 (bone morphogenetic protein 2): ISO from OMIM
- Tfr2 (transferrin receptor 2): ISO from ClinVar PMID:23600741
- Slc40a1 (solute carrier family 40 member 1): ISO from ClinVar PMID:19309784
- Hfe (homeostatic iron regulator): ISO from OMIM; ISO from ClinVar PMID:10401000; ISS from MouseDO

Identifier: DOID:0111029
Synonyms: hereditary hemochromatosis type 1; HFE1; HFE-RELATED CONDITION; symptomatic form of classic hemochromatosis; symptomatic form of hemochromatosis type 1; symptomatic form of HFE-related hereditary hemochromatosis
Parent terms: is a hemochromatosis
